microRNA set: wound healing (GO:0042060)
Species: Rattus norvegicus
Database: miEAA, GO Annotations indirect mature

microRNAs (25):
rno-miR-1-3p, rno-miR-133a-3p, rno-miR-146a-5p, rno-miR-150-5p, rno-miR-181a-5p, rno-miR-200a-3p, rno-miR-203a-3p, rno-miR-206-3p, rno-miR-208a-3p, rno-miR-21-5p, rno-miR-214-3p, rno-miR-27a-3p, rno-miR-293-5p, rno-miR-29a-3p, rno-miR-29b-3p, rno-miR-29c-3p, rno-miR-30a-5p, rno-miR-30b-5p, rno-miR-30c-5p, rno-miR-30e-5p, rno-miR-320-3p, rno-miR-338-3p, rno-miR-34a-3p, rno-miR-34a-5p, rno-miR-652-3p
